# oxidoreductase activity, acting on NAD(P)H as acceptor

Organism: Escherichia coli K-12
Source: Gene Ontology annotations
Aspect: molecular function
Evidence codes: IEA electronic annotation

Catalysis of an oxidation-reduction (redox) reaction in which NADH or NADPH acts as a hydrogen or electron donor and reduces NAD+ or NADP.

Genes annotated directly (1):
- azoR (FMN dependent NADH:quinone oxidoreductase): enables, IEA

Further genes annotated to more specific terms (1):
- sthA (soluble pyridine nucleotide transhydrogenase)

Identifier: GO:0016652
Parent terms: is a oxidoreductase activity, acting on NAD(P)H
Child terms with annotated genes: NAD(P)+ transhydrogenase (Si-specific) activity (1)
